Gossypium herbaceum: curated Gene Ontology annotations
Source: UniProt-GOA
Evidence codes: IDA direct assay; IEP expression pattern

seed trichome elongation (biological process, GO:0090378)
- GS (Glutamine synthetase): involved in, IEP PMID:18560885

glutamine synthetase activity (molecular function, GO:0004356)
- GS: enables, IDA PMID:18560885
